amino acid sensor activity
Macaca mulatta, Gene Ontology annotations

Binding to and responding, e.g. by conformational change, to changes in the cellular level of an amino acid.

Identifier: GO:0140785
Synonyms: amino acid sensing activity
Parent terms: is a molecular sensor activity
Child terms with annotated genes: valine sensor activity (1)
Aspect: molecular function
Evidence codes: IBA biological aspect of ancestor; IEA electronic annotation

Genes annotated directly (3):
- SAMTOR (S-adenosylmethionine sensor upstream of mTORC1): enables, IBA
- SAR1A (secretion associated Ras related GTPase 1A): enables, IEA
- SAR1B (secretion associated Ras related GTPase 1B): enables, IEA

Further genes annotated to more specific terms (1):
HDAC6
